Relations of Homo sapiens PTEN in curated interaction databases, through Pathway Commons

PTEN interacts with AATK (IntAct/BioGRID) [PMID 28065597]; ABCF2 (BioGRID) [PMID 31685992]; ACACA (BioGRID) [PMID 21532586]; ACACB (BioGRID) [PMID 21532586]; ACAP2 (BioGRID) [PMID 30631154]; ACAT1 (BioGRID) [PMID 32249768]; ACP1 (BioGRID) [PMID 28675297, 29117568]; ACTA1 (BioGRID) [PMID 18307411]; ACTB (BioGRID) [PMID 18307411]; ACTL6A (BioGRID) [PMID 31685992]; ACTR1A (BioGRID) [PMID 18307411]; ADAR (BioGRID) [PMID 31685992]; ADGRF3 (BioGRID) [PMID 15717329]; AFG3L2 (BioGRID) [PMID 30631154]; AFP (BioGRID) [PMID 31811908]; AGO1 (IntAct) [PMID 30666836]; AHCYL1 (BioGRID) [PMID 28675297]; AKAP12 (BioGRID) [PMID 26561776]; AKT1 (BioGRID/HPRD) [PMID 12077256, 20605778, 28205554]; ALYREF (BioGRID) [PMID 31685992]; AMHR2 (BioGRID) [PMID 15717329]; AMOT (BioGRID) [PMID 21532586, 31685992]; ANAPC10 (BioGRID) [PMID 31685992]; ANAPC4 (IntAct/BioGRID) [PMID 21241890]; ANAPC5 (IntAct/BioGRID) [PMID 21241890].
PTEN interacts with ANAPC7 (IntAct/BioGRID) [PMID 21241890, 31685992]; ANG (IntAct/BioGRID/HPRD) [PMID 16169070]; ANKRD11 (BioGRID) [PMID 30631154]; ANP32B (IntAct/BioGRID) [PMID 24412244]; ANP32E (BioGRID) [PMID 31685992]; ANXA2 (BioGRID) [PMID 26561776]; APOD (BioGRID) [PMID 28675297, 29117568]; AR (BioGRID/HPRD) [PMID 12914534, 15205473]; ARAP3 (BioGRID) [PMID 28675297, 29117568]; ARF4 (BioGRID) [PMID 26561776]; ARHGAP26 (BioGRID) [PMID 15717329]; ARL8A (BioGRID) [PMID 15717329]; ARMC2 (BioGRID) [PMID 30631154]; ARMCX3 (BioGRID) [PMID 31685992]; ARRB1 (BioGRID) [PMID 30631154]; ASCC3 (BioGRID) [PMID 31685992]; ASPRV1 (BioGRID) [PMID 28675297]; ATP2B4 (IntAct) [PMID 34591642]; ATP5F1A (BioGRID) [PMID 26561776]; ATP5F1C (BioGRID) [PMID 26561776]; ATP5PO (BioGRID) [PMID 32249768]; ATRX (BioGRID) [PMID 30631154]; BAG2 (BioGRID) [PMID 32249768]; BAP1 (BioGRID) [PMID 15717329, 33155366, 34094668]; BBX (BioGRID) [PMID 30631154].
PTEN interacts with BCAR1 (BioGRID) [PMID 9927060]; BCKDHA (BioGRID) [PMID 21532586]; BEX1 (IntAct/BioGRID) [PMID 25640309]; BGLT3 (BioGRID) [PMID 33543443]; BIRC6 (BioGRID) [PMID 30631154]; BMI1 (IntAct/BioGRID) [PMID 19903340]; BOP1 (BioGRID) [PMID 32249768]; BUB3 (BioGRID) [PMID 31685992]; C2CD4C (BioGRID) [PMID 30631154]; CACTIN-AS1 (IntAct/BioGRID) [PMID 21653829]; CAD (BioGRID) [PMID 31685992]; CALM1 (BioGRID) [PMID 26561776]; CALM2 (BioGRID) [PMID 26561776]; CALM3 (BioGRID) [PMID 26561776]; CAMK2G (BioGRID) [PMID 28636948]; CAND1 (BioGRID) [PMID 32249768]; CAPRIN2 (BioGRID) [PMID 30631154]; CASP8 (BioGRID) [PMID 15717329]; CAT (BioGRID) [PMID 29117568]; CAV1 (BIND/IntAct/BioGRID/HPRD) [PMID 12176037]; CBL (BioGRID) [PMID 23118026, 34831026]; CCDC180 (IntAct/BioGRID) [PMID 24412244]; CCDC47 (BioGRID) [PMID 31685992]; CCDC7 (BioGRID) [PMID 30631154]; CCND2 (BioGRID) [PMID 28205554].
PTEN interacts with CCNE2 (BioGRID) [PMID 15717329]; CCT2 (BioGRID) [PMID 31685992]; CCT3 (BioGRID) [PMID 31685992]; CCT4 (BioGRID) [PMID 31685992]; CCT6A (BioGRID) [PMID 31685992]; CCT8 (BioGRID) [PMID 31685992]; CDC27 (IntAct/BioGRID) [PMID 21241890]; CDH3 (BioGRID) [PMID 30631154]; CDSN (BioGRID) [PMID 29117568]; CENPC (BioGRID) [PMID 15717329, 17218262]; CENPL (BioGRID) [PMID 30631154]; CEP131 (BioGRID) [PMID 30631154]; CEP162 (BioGRID) [PMID 30631154]; CEP170 (BioGRID) [PMID 31685992]; CEP97 (BioGRID) [PMID 31685992]; CFL1 (BioGRID) [PMID 26561776]; CHD4 (BioGRID) [PMID 31685992]; CHGB (IntAct/BioGRID/HPRD) [PMID 16169070]; CHMP4BP1 (BioGRID) [PMID 30631154]; CHTOP (BioGRID) [PMID 32249768]; CHUK (BioGRID) [PMID 26787927]; CIRBP (BioGRID) [PMID 32249768]; CKAP4 (BioGRID) [PMID 29117568]; CLCC1 (BioGRID) [PMID 32249768]; CLCN7 (IntAct) [PMID 34591642].
PTEN interacts with CLNK (BioGRID) [PMID 30631154]; CMAS (BioGRID) [PMID 31685992]; CMTM1 (BioGRID) [PMID 30631154]; CNBP (BioGRID) [PMID 32249768]; CNTROB (BioGRID) [PMID 30631154]; COPA (BioGRID) [PMID 31685992]; COPB1 (BioGRID) [PMID 31685992]; COPS6 (IntAct/BioGRID/HPRD) [PMID 16169070]; CREB1 (BioGRID) [PMID 31217297]; CRKL (BioGRID) [PMID 15717329]; CSNK1A1 (BioGRID) [PMID 29593330]; CSNK2A1 (BioGRID/HPRD) [PMID 12297295, 15717329, 25047839, 31685992]; CSNK2A2 (BioGRID/HPRD) [PMID 12297295, 31685992]; CTNNB1 (IntAct/BioGRID) [PMID 20123964, 20372837]; CUL1 (BioGRID) [PMID 32249768]; CUL4A (BioGRID) [PMID 30945288]; CUL4B (BioGRID) [PMID 29499938]; CXCL1 (IntAct/BioGRID) [PMID 25640309]; CXXC1 (IntAct/BioGRID) [PMID 21653829]; DAP3 (BioGRID) [PMID 31685992]; DAXX (IntAct/BioGRID) [PMID 28497778, 34591642]; DBF4B (BioGRID) [PMID 15717329]; DBN1 (IntAct/BioGRID) [PMID 23940795, 26561776]; DBT (BioGRID) [PMID 21532586]; DCAF11 (BioGRID) [PMID 26561776].
PTEN interacts with DCAF13 (BioGRID) [PMID 29499938]; DDB1 (BioGRID) [PMID 26561776]; DDOST (BioGRID) [PMID 31685992]; DDX1 (BioGRID) [PMID 31685992]; DDX21 (BioGRID) [PMID 31685992]; DDX24 (BioGRID) [PMID 31685992]; DDX47 (BioGRID) [PMID 31685992]; DDX49 (IntAct) [PMID 34591642]; DDX50 (BioGRID) [PMID 31685992]; DGKZ (BioGRID) [PMID 30631154]; DHX15 (BioGRID) [PMID 31685992]; DHX9 (BioGRID) [PMID 31685992]; DLC1 (BioGRID) [PMID 19482022]; DLG1 (DIP/BioGRID/HPRD) [PMID 10646847, 11439092, 11707428, 27240320]; DNAAF8 (BioGRID) [PMID 33961781]; DNAJA1 (BioGRID) [PMID 26561776, 31685992]; DNAJA2 (BioGRID) [PMID 31685992]; DNAJA3 (BioGRID) [PMID 31685992]; DNAJB6 (BioGRID) [PMID 31685992]; DNAJC10 (BioGRID) [PMID 31685992]; DNAJC2 (BioGRID) [PMID 32249768]; DPM1 (BioGRID) [PMID 31685992]; DRG1 (BioGRID) [PMID 31685992]; DSG1 (BioGRID) [PMID 32249768]; DSP (BioGRID) [PMID 26561776].
PTEN interacts with DUT (BioGRID) [PMID 32249768]; DVL2 (BioGRID) [PMID 34299191]; E2F1 (BioGRID) [PMID 29108454]; ECSCR (IntAct/DIP/BioGRID) [PMID 21593423]; EEF1A2 (BioGRID) [PMID 15717329]; EEF2 (BioGRID) [PMID 26561776]; EEFSEC (BioGRID) [PMID 30631154]; EGFR (BioGRID) [PMID 26531778, 34831026]; EGR1 (BioGRID) [PMID 21354147]; EIF2AK2 (BioGRID) [PMID 20029030]; EIF4A1 (BioGRID) [PMID 18307411]; EIF4E (BioGRID) [PMID 31685992]; EIF6 (BioGRID) [PMID 31685992]; ELAVL1 (BioGRID) [PMID 19322201]; ELP1 (BioGRID) [PMID 32249768]; EMD (BioGRID) [PMID 31685992, 32249768]; EML1 (IntAct/BioGRID) [PMID 21653829]; EPHA2 (BioGRID) [PMID 28205554]; EPHB1 (BioGRID) [PMID 23118026]; EPRS1 (BioGRID) [PMID 31685992]; ERAL1 (IntAct) [PMID 34591642]; ERBB3 (IntAct/BioGRID) [PMID 28065597]; ESR1 (BioGRID) [PMID 15205473]; ETS1 (BioGRID) [PMID 21532586]; EXOC5 (BioGRID) [PMID 30631154].
PTEN interacts with EXOSC1 (BioGRID) [PMID 31685992]; EXOSC2 (BioGRID) [PMID 31685992]; EXOSC4 (BioGRID) [PMID 31685992]; EXOSC5 (BioGRID) [PMID 31685992]; EXOSC7 (BioGRID) [PMID 31685992]; EYA2 (BioGRID) [PMID 28675297]; FARSA (BioGRID) [PMID 31685992]; FARSB (BioGRID) [PMID 31685992]; FASN (BioGRID) [PMID 26561776]; FBL (BioGRID) [PMID 31685992]; FBN2 (BioGRID) [PMID 15717329]; FBXL5 (BioGRID) [PMID 30257389]; FBXO22 (BioGRID) [PMID 32249768]; FBXW11 (BioGRID) [PMID 31685992]; FBXW7 (BioGRID) [PMID 23514585]; FEN1 (BioGRID) [PMID 32249768]; FKBP5 (BioGRID) [PMID 28675297, 29117568]; FLNA (IntAct/BioGRID) [PMID 21653829]; FLNB (BioGRID) [PMID 26561776, 32249768]; FNBP1 (BioGRID) [PMID 30631154]; FOXK1 (BioGRID) [PMID 31685992]; FRK (IntAct/BioGRID) [PMID 19345329]; FSBP (BioGRID) [PMID 30631154]; FSCN1 (BioGRID) [PMID 31298480]; FSIP2 (BioGRID) [PMID 30631154].
PTEN interacts with FUBP3 (BioGRID) [PMID 31685992]; FZR1 (BioGRID) [PMID 21241890, 24811168]; G3BP2 (BioGRID) [PMID 15717329]; GEMIN4 (BioGRID) [PMID 31685992]; GFRA2 (BioGRID) [PMID 15717329]; GNAI1 (BioGRID) [PMID 26561776]; GNAI2 (BioGRID) [PMID 26561776]; GNB4 (BioGRID) [PMID 26561776]; GNL3 (BioGRID) [PMID 31685992]; GPC1 (BioGRID) [PMID 26561776, 30631154]; GPC4 (BioGRID) [PMID 26561776]; GPKOW (BioGRID) [PMID 32249768]; GRB2 (BioGRID) [PMID 31320611]; GSTM2 (BioGRID) [PMID 26561776]; GTF3C2 (BioGRID) [PMID 31685992]; GTF3C3 (BioGRID) [PMID 31685992]; GTF3C5 (BioGRID) [PMID 31685992]; H1-0 (BioGRID) [PMID 32249768]; H2AC4 (BioGRID) [PMID 26561776]; H2AC8 (BioGRID) [PMID 26561776]; H2AX (BioGRID) [PMID 31217297]; HADHA (BioGRID) [PMID 31685992]; HAVCR2 (IntAct) [PMID 26492563]; HBA1 (IntAct/BioGRID/HPRD) [PMID 16169070]; HBA2 (IntAct/BioGRID/HPRD) [PMID 16169070].
PTEN interacts with HBB (BioGRID) [PMID 29117568]; HDAC6 (BioGRID) [PMID 30631154]; HLA-F (IntAct) [PMID 34591642]; HNRNPA1 (BioGRID) [PMID 31685992]; HNRNPA3 (BioGRID) [PMID 31685992]; HNRNPAB (BioGRID) [PMID 31685992]; HNRNPK (BioGRID) [PMID 18307411]; HNRNPL (BioGRID) [PMID 28611215]; HNRNPU (BioGRID) [PMID 21532586]; HNRNPUL1 (BioGRID) [PMID 31685992]; HPSE2 (BioGRID) [PMID 30631154]; HSD17B1 (BioGRID) [PMID 26561776]; HSD17B10 (BioGRID) [PMID 31685992]; HSP90AA1 (BioGRID) [PMID 21532586]; HSP90AB1 (BioGRID) [PMID 21532586, 26561776]; HSP90B1 (BioGRID) [PMID 31685992]; HSPA1A (BioGRID) [PMID 21532586]; HSPA1B (BioGRID) [PMID 21532586]; HSPA1L (BioGRID) [PMID 21532586]; HSPA2 (BioGRID) [PMID 21532586]; HSPA4 (BioGRID) [PMID 31685992]; HSPA4L (BioGRID) [PMID 31685992]; HSPA5 (IntAct/BioGRID) [PMID 18064632, 36042349]; HSPA6 (BioGRID) [PMID 21532586]; HSPA7 (BioGRID) [PMID 21532586].
PTEN interacts with HSPA8 (BioGRID) [PMID 21532586, 26561776]; HSPBP1 (BioGRID) [PMID 31685992]; HSPD1 (BioGRID) [PMID 26561776]; HSPH1 (BioGRID) [PMID 31685992]; IDE (BioGRID) [PMID 28675297, 30649986]; IGSF10 (BioGRID) [PMID 30631154]; IL24 (IntAct/BioGRID) [PMID 25640309]; ILF2 (BioGRID) [PMID 31685992]; ILF3 (BioGRID) [PMID 31685992]; INHBE (BioGRID) [PMID 15717329]; INS (BioGRID) [PMID 11439092]; IPO4 (BioGRID) [PMID 28675297, 29117568]; IPO5 (BioGRID) [PMID 31685992]; IPO7 (BioGRID) [PMID 31685992]; IQCF2 (BioGRID) [PMID 30631154]; IRS4 (BioGRID) [PMID 15717329, 31685992]; ITGA6 (BioGRID) [PMID 30631154]; ITGB7 (BioGRID) [PMID 30631154]; ITPR3 (BioGRID) [PMID 28614300]; ITPRID2 (BioGRID) [PMID 26561776]; JUP (BioGRID) [PMID 26561776]; KAT2B (BioGRID) [PMID 16829519]; KBTBD4 (BioGRID) [PMID 26561776]; KCNAB2 (BioGRID) [PMID 32249768]; KDM1A (BioGRID) [PMID 31685992].
PTEN interacts with KIF11 (DIP/BioGRID) [PMID 27240320, 30631154]; KLF5 (BioGRID) [PMID 35780838]; KMT2A (BioGRID) [PMID 31685992]; KPNB1 (BioGRID) [PMID 31685992]; KRT14 (BioGRID) [PMID 15717329]; KRT3 (BioGRID) [PMID 30631154]; KRT39 (BioGRID) [PMID 30631154]; LATS1 (BioGRID) [PMID 22641346]; LDHA (BioGRID) [PMID 32249768]; LDHB (BioGRID) [PMID 26561776, 32249768]; LGALS1 (BioGRID) [PMID 26561776]; LIMA1 (BioGRID) [PMID 26561776]; LINC00839 (BioGRID) [PMID 30631154]; LINC01198 (BioGRID) [PMID 31469661]; LMNA (BioGRID) [PMID 29117568]; LMNB1 (BioGRID) [PMID 31685992]; LRP1B (BioGRID) [PMID 21420681]; LRPPRC (BioGRID) [PMID 31685992]; LTV1 (BioGRID) [PMID 31685992]; LUZP1 (BioGRID) [PMID 30631154]; LYRM1 (BioGRID) [PMID 30631154]; MAGED2 (BioGRID) [PMID 31685992]; MAGI2 (BioGRID/HPRD) [PMID 10760291, 11707428]; MAGI3 (BIND/IntAct/BioGRID/HPRD) [PMID 10748157]; MAP2K3 (BioGRID) [PMID 28205554].
PTEN interacts with MAP2K6 (BioGRID) [PMID 15717329]; MAPK1 (BioGRID) [PMID 32249768]; MARCKS (BioGRID) [PMID 32249768]; MAST1 (HPRD) [PMID 15951562]; MAST2 (BioGRID/HPRD) [PMID 15951562, 22894835]; MAST3 (IntAct/HPRD) [PMID 15951562]; MATR3 (BioGRID) [PMID 31685992]; MCCC1 (BioGRID) [PMID 21532586]; MCCC2 (BioGRID) [PMID 21532586]; MCM2 (BioGRID) [PMID 31685992]; MCM3 (BioGRID) [PMID 31685992]; MCM5 (BioGRID) [PMID 31685992]; MCM7 (BioGRID) [PMID 31685992, 32249768]; MCRS1 (BioGRID) [PMID 15659546]; MDC1 (BioGRID) [PMID 31217297]; MDN1 (BioGRID) [PMID 31685992]; MED12 (BioGRID) [PMID 15717329]; METTL16 (BioGRID) [PMID 30631154]; METTL26 (BioGRID) [PMID 26561776]; MEX3C (BioGRID) [PMID 30631154, 30741721]; MEX3D (BioGRID) [PMID 30631154]; MKI67 (BioGRID) [PMID 31685992]; MME (BioGRID) [PMID 14749127, 20957047]; MPP1 (BioGRID) [PMID 37839992]; MPRIP (IntAct/BioGRID) [PMID 21653829, 26561776].
PTEN interacts with MRPL11 (BioGRID) [PMID 32249768]; MRPS22 (BioGRID) [PMID 31685992]; MRPS23 (BioGRID) [PMID 31685992]; MRPS27 (BioGRID) [PMID 31685992]; MRPS28 (BioGRID) [PMID 31685992]; MRPS7 (BioGRID) [PMID 31685992]; MRPS9 (BioGRID) [PMID 31685992]; MSH6 (BioGRID) [PMID 31685992]; MTHFD1 (BioGRID) [PMID 32249768]; MTHFD2 (BioGRID) [PMID 26561776]; MVP (BioGRID/HPRD) [PMID 12177006]; MYBBP1A (BioGRID) [PMID 31685992]; MYC (BioGRID) [PMID 28205554]; MYH10 (BioGRID) [PMID 26561776]; MYL12A (BioGRID) [PMID 26561776]; MYO18A (BioGRID) [PMID 37839992]; MYO1B (BioGRID) [PMID 26561776]; MYO1C (BioGRID) [PMID 26561776]; MYO1D (BioGRID) [PMID 26561776]; MYOF (BioGRID) [PMID 26561776]; NACA (BioGRID) [PMID 31685992]; NCBP1 (BioGRID) [PMID 31685992]; NCF1 (BioGRID) [PMID 26561776]; NCOA3 (IntAct/BioGRID) [PMID 23514585]; NCOR2 (BioGRID) [PMID 30631154].
PTEN interacts with NDFIP1 (BioGRID) [PMID 20534535, 22213801, 24798731]; NDFIP2 (BioGRID) [PMID 20534535]; NEDD1 (BioGRID) [PMID 30631154]; NEDD4 (IntAct/BioGRID) [PMID 18307411, 18498243, 19345329, 21986318, 24063548, 24141722 and 9 more]; NGB (BioGRID) [PMID 23904011]; NHERF1 (IntAct/BioGRID/HPRD) [PMID 16456542, 21804599, 21990315, 23118026, 24012959, 26531778 and 1 more]; NHERF2 (IntAct/BioGRID/HPRD) [PMID 16456542]; NHLRC2 (BioGRID) [PMID 31594818]; NME1 (BioGRID) [PMID 26561776, 32249768]; NOC2L (BioGRID) [PMID 30631154]; NOP53 (BIND) [PMID 15355975]; NOP56 (BioGRID) [PMID 31685992]; NOP58 (BioGRID) [PMID 31685992]; NPM3 (BioGRID) [PMID 31685992]; NRCAM (BioGRID) [PMID 30631154]; NSD2 (BioGRID) [PMID 31217297]; NSUN4 (IntAct) [PMID 34591642]; NUMB (BioGRID) [PMID 28437168]; OAT (BioGRID) [PMID 32249768]; OSGIN1 (IntAct/BioGRID) [PMID 25640309]; OTUD3 (IntAct/DIP/BioGRID) [PMID 26280536, 33543443]; OTUD5 (BioGRID) [PMID 35765958]; OTULIN (BioGRID) [PMID 36192478]; P2RY11 (BioGRID) [PMID 30631154]; P3H4 (BioGRID) [PMID 15717329].
PTEN interacts with PARK7 (BioGRID) [PMID 19885556, 21426932, 30631154, 31891690]; PBK (BioGRID) [PMID 24012691]; PBRM1 (BioGRID) [PMID 31685992]; PC (BioGRID) [PMID 21532586]; PCCA (BioGRID) [PMID 21532586]; PCCB (BioGRID) [PMID 21532586]; PCDHGA10 (BioGRID) [PMID 30631154]; PCNA (BioGRID) [PMID 31685992]; PDGFRA (BioGRID) [PMID 15717329]; PDGFRB (IntAct/BioGRID/HPRD) [PMID 14718524, 16456542, 24012959, 25241761]; PDHA1 (BioGRID) [PMID 30631154]; PDZD9 (BioGRID) [PMID 30631154]; PELO (BioGRID) [PMID 26561776]; PELP1 (BioGRID) [PMID 31685992]; PFN1 (BioGRID) [PMID 26787927]; PGK1 (BioGRID) [PMID 31492635, 32249768]; PHB1 (BioGRID) [PMID 31685992]; PHB2 (BioGRID) [PMID 31685992]; PHLPP1 (IntAct) [PMID 21804599]; PHLPP2 (IntAct) [PMID 21804599]; PICK1 (IntAct/BioGRID) [PMID 21653829]; PIK3R1 (BioGRID) [PMID 20212113, 34831026]; PIK3R2 (BioGRID) [PMID 20515662]; PINK1 (BioGRID) [PMID 15717329]; PKM (BioGRID) [PMID 26561776].
PTEN interacts with PKN2 (BioGRID) [PMID 15717329]; PLEC (BioGRID) [PMID 26561776]; PLEKHA1 (IntAct/BioGRID) [PMID 27880917]; PLK1 (DIP/BioGRID) [PMID 25047839, 27240320]; POF1B (BioGRID) [PMID 29117568]; POLDIP2 (BioGRID) [PMID 26561776, 31685992]; POLR1A (BioGRID) [PMID 31685992]; POLR2A (BioGRID) [PMID 31685992]; POLR2B (BioGRID) [PMID 31685992]; POLR2H (BioGRID) [PMID 31685992]; POP1 (BioGRID) [PMID 31685992]; PPL (BioGRID) [PMID 26561776]; PPM1G (BioGRID) [PMID 28675297]; PPP1CA (IntAct/BioGRID/HPRD) [PMID 17274640]; PPP1R10 (BioGRID) [PMID 21532586]; PPP2CA (BioGRID) [PMID 31685992]; PPP3CA (BioGRID) [PMID 20605778]; PPP5C (BioGRID) [PMID 28675297]; PRDX1 (IntAct/BioGRID) [PMID 19369943, 26561776]; PRDX3 (BioGRID) [PMID 31685992]; PRKDC (BioGRID) [PMID 31685992]; PRKN (BioGRID) [PMID 30631154, 35256949]; PRPF19 (BioGRID) [PMID 31685992]; PRPF8 (BioGRID) [PMID 31685992]; PSMD2 (BioGRID) [PMID 32249768].
PTEN interacts with PSMD3 (BioGRID) [PMID 31685992]; PSMD4 (BioGRID) [PMID 30673593]; PSMD7 (BioGRID) [PMID 31685992]; PTDSS1 (BioGRID) [PMID 31685992]; PTK2 (IntAct/BioGRID) [PMID 9927060, 10400703, 11857088, 15717329, 23397142]; PTK2B (BioGRID) [PMID 15717329]; PTK7 (IntAct/BioGRID) [PMID 28065597]; PTPA (BioGRID) [PMID 15717329]; PTPN13 (IntAct/BioGRID) [PMID 27880917, 30631154]; PTPN14 (BioGRID) [PMID 15717329]; PURA (BioGRID) [PMID 31685992]; PURB (BioGRID) [PMID 32249768]; PXN (IntAct/BioGRID/HPRD) [PMID 11857088, 23397142]; QPCTL (BioGRID) [PMID 31685992]; QPRT (BioGRID) [PMID 32249768]; QRFPR (BioGRID) [PMID 15717329]; RAB7A (BioGRID) [PMID 28675297]; RAC1 (IntAct) [PMID 34591642]; RACK1 (BioGRID) [PMID 18307411]; RAD21 (BioGRID) [PMID 31685992]; RAD51 (BioGRID) [PMID 31320611]; RALB (BioGRID) [PMID 30631154]; RAMP2 (BioGRID) [PMID 30631154]; RANBP2 (BioGRID) [PMID 31685992]; RANGAP1 (BioGRID) [PMID 31685992].
PTEN interacts with RBBP5 (BioGRID) [PMID 31685992]; RBCK1 (BioGRID) [PMID 35174471]; RBM4 (BioGRID) [PMID 31685992]; RCC2 (BioGRID) [PMID 26561776]; RCN1 (BioGRID) [PMID 31685992]; RDH10 (IntAct) [PMID 34591642]; RFC3 (BioGRID) [PMID 31685992]; RFC4 (BioGRID) [PMID 31685992, 32249768]; RFC5 (BioGRID) [PMID 31685992]; RHOA (BioGRID) [PMID 22720799]; RING1 (BioGRID) [PMID 31685992]; RIOK1 (BioGRID) [PMID 30631154]; RNF126 (BioGRID) [PMID 33664240]; RNF146 (BioGRID) [PMID 25547115]; RNF31 (BioGRID) [PMID 36192478]; ROCK1 (BIND) [PMID 15793569]; RPA1 (IntAct/BioGRID) [PMID 30631154, 34591642]; RPF2 (BioGRID) [PMID 32249768]; RPL10 (BioGRID) [PMID 31685992]; RPL10A (BioGRID) [PMID 26561776, 31685992]; RPL12 (BioGRID) [PMID 26561776, 31685992, 32249768]; RPL13 (BioGRID) [PMID 26561776]; RPL13A (BioGRID) [PMID 26561776]; RPL14 (BioGRID) [PMID 15717329, 26561776, 31685992]; RPL17 (BioGRID) [PMID 31685992].
PTEN interacts with RPL18A (BioGRID) [PMID 31685992]; RPL21 (BioGRID) [PMID 31685992]; RPL22 (BioGRID) [PMID 31685992]; RPL22L1 (BioGRID) [PMID 26561776, 31685992]; RPL23 (BioGRID) [PMID 18307411, 26561776, 31685992]; RPL23A (BioGRID) [PMID 31685992, 32249768]; RPL26 (BioGRID) [PMID 32249768]; RPL27 (BioGRID) [PMID 26561776, 31685992]; RPL27A (BioGRID) [PMID 26561776, 31685992]; RPL28 (BioGRID) [PMID 31685992]; RPL30 (BioGRID) [PMID 31685992]; RPL31 (BioGRID) [PMID 26561776, 31685992]; RPL32 (BioGRID) [PMID 31685992]; RPL34 (BioGRID) [PMID 31685992]; RPL36 (BioGRID) [PMID 31685992]; RPL38 (BioGRID) [PMID 26561776, 31685992]; RPL5 (BioGRID) [PMID 32249768]; RPL6 (BioGRID) [PMID 32249768]; RPL7 (BioGRID) [PMID 26561776, 32249768]; RPLP0 (BioGRID) [PMID 26561776]; RPLP2 (BioGRID) [PMID 26561776]; RPN2 (BioGRID) [PMID 31685992]; RPP30 (BioGRID) [PMID 31685992]; RPP38 (BioGRID) [PMID 31685992]; RPP40 (BioGRID) [PMID 31685992].
PTEN interacts with RPS11 (BioGRID) [PMID 31685992, 32249768]; RPS13 (BioGRID) [PMID 26561776, 31685992]; RPS15 (BioGRID) [PMID 31685992]; RPS15A (BioGRID) [PMID 26561776, 31685992]; RPS17 (BioGRID) [PMID 26561776]; RPS2 (BioGRID) [PMID 26561776]; RPS20 (BioGRID) [PMID 26561776]; RPS23 (BioGRID) [PMID 31685992]; RPS25 (BioGRID) [PMID 26561776, 31685992]; RPS26 (BioGRID) [PMID 26561776, 31685992]; RPS27 (BioGRID) [PMID 26561776, 31685992]; RPS27A (DIP/BioGRID) [PMID 18716620, 26280536, 26561776, 30631154]; RPS3 (BioGRID) [PMID 26561776]; RPS4X (BioGRID) [PMID 18307411, 26561776, 31685992]; RPS5 (BioGRID) [PMID 31685992]; RPS6 (BioGRID) [PMID 26561776]; RPS7 (BioGRID) [PMID 18307411]; RPS9 (BioGRID) [PMID 26561776, 31685992]; RPTOR (BioGRID) [PMID 30631154]; RPUSD1 (BioGRID) [PMID 33961781]; RSL1D1 (BioGRID) [PMID 31685992]; RYBP (IntAct/BioGRID) [PMID 21653829]; RYR3 (BioGRID) [PMID 30631154]; S100A8 (BioGRID) [PMID 26561776]; S100A9 (BioGRID) [PMID 26561776].
PTEN interacts with SAMD14 (BioGRID) [PMID 18307411]; SBSN (BioGRID) [PMID 29117568]; SCN10A (BioGRID) [PMID 30631154]; SCYL2 (BioGRID) [PMID 30631154]; SDC1 (BioGRID) [PMID 26561776]; SDC4 (BioGRID) [PMID 26561776]; SDCBP (BioGRID) [PMID 26561776]; SEC61A1 (BioGRID) [PMID 31685992]; SERPINA7 (BioGRID) [PMID 32249768]; SET (BioGRID) [PMID 31685992]; SETX (BioGRID) [PMID 26561776]; SFMBT1 (BioGRID) [PMID 30631154]; SHARPIN (BioGRID) [PMID 20458142, 25152374, 36192478]; SHROOM3 (BioGRID) [PMID 30631154, 37839992]; SIN3A (BioGRID) [PMID 31685992]; SIRT4 (BioGRID) [PMID 30649986]; SIRT6 (BioGRID) [PMID 29957460]; SKP1 (BioGRID) [PMID 26561776, 32249768]; SLC12A2 (BioGRID) [PMID 30631154]; SLC25A1 (BioGRID) [PMID 31685992]; SLC25A13 (BioGRID) [PMID 31685992]; SLC25A3 (BioGRID) [PMID 26561776, 31685992]; SLC25A5 (BioGRID) [PMID 26561776]; SMARCA4 (BioGRID) [PMID 31685992]; SMARCA5 (BioGRID) [PMID 31685992].
PTEN interacts with SMC2 (BioGRID) [PMID 31685992]; SMC4 (BioGRID) [PMID 31685992]; SMCHD1 (BioGRID) [PMID 31685992]; SMTN (BioGRID) [PMID 15717329]; SMURF1 (BioGRID) [PMID 32737433]; SNAI1 (BioGRID) [PMID 30631154]; SNED1 (BioGRID) [PMID 30631154]; SNRNP200 (BioGRID) [PMID 31685992]; SNRPA (BioGRID) [PMID 32249768]; SNRPA1 (BioGRID) [PMID 31685992]; SNRPB2 (BioGRID) [PMID 31685992]; SNRPD1 (BioGRID) [PMID 18307411, 31685992]; SNTB2 (BioGRID) [PMID 26561776]; SNX27 (BioGRID) [PMID 28675297, 29117568, 30631154, 32249768]; SOCS1 (BioGRID) [PMID 29991678]; SPATA18 (BioGRID) [PMID 30631154]; SPOP (IntAct/BioGRID) [PMID 24656772, 27622336, 32297747]; SPTA1 (BioGRID) [PMID 30631154]; SPTAN1 (BioGRID) [PMID 26561776]; SPTBN1 (BioGRID) [PMID 26561776]; SRFBP1 (IntAct) [PMID 34591642]; SRGAP1 (BioGRID) [PMID 30631154]; SRP14 (BioGRID) [PMID 31685992]; SRSF7 (BioGRID) [PMID 32249768]; SSB (BioGRID) [PMID 31685992].
PTEN interacts with SSR4 (BioGRID) [PMID 26561776, 31685992]; SSRP1 (BioGRID) [PMID 31685992]; STAG2 (BioGRID) [PMID 31685992]; STIP1 (BioGRID) [PMID 21532586, 28675297]; STK11 (BioGRID/HPRD) [PMID 15987703]; STK36 (BioGRID) [PMID 30631154]; STRAP (BioGRID) [PMID 31685992]; STUB1 (BioGRID) [PMID 22427670, 26280536, 31811908, 34589606]; SUDS3 (BioGRID) [PMID 31685992]; SUFU (BioGRID) [PMID 34021128]; SUGP2 (BioGRID) [PMID 31685992, 32249768]; TBC1D31 (BioGRID) [PMID 30631154]; TCF25 (BioGRID) [PMID 31685992]; TCL1B (BioGRID) [PMID 30631154]; TCP1 (BioGRID) [PMID 31685992]; TDRD15 (BioGRID) [PMID 30631154]; TECR (BioGRID) [PMID 31685992]; TERF2IP (BioGRID) [PMID 31685992]; THOC2 (BioGRID) [PMID 31685992]; THOC3 (BioGRID) [PMID 31685992]; THOC6 (BioGRID) [PMID 31685992]; TMEFF1 (IntAct/BioGRID) [PMID 24412244]; TNKS (BioGRID) [PMID 25547115]; TNKS2 (BioGRID) [PMID 25547115]; TNPO3 (BioGRID) [PMID 37839992].
PTEN interacts with TOPAZ1 (BioGRID) [PMID 30631154]; TP53 (BIND/BioGRID/HPRD) [PMID 12620407, 14559824, 16025114, 18339852, 24141722]; TP53BP1 (BioGRID) [PMID 31217297]; TPK1 (BioGRID) [PMID 33961781]; TRIM25 (BioGRID) [PMID 32196840, 33931764, 34416231]; TRIM27 (BioGRID) [PMID 31719796]; TRIM28 (BioGRID) [PMID 31685992]; TRIM31 (BioGRID) [PMID 34650049]; TRIM37 (BioGRID) [PMID 33194618]; TRIM59 (BioGRID) [PMID 32165307]; TRMO (IntAct/BioGRID) [PMID 24412244]; TSGA10 (BioGRID) [PMID 30631154]; TTBK2 (BioGRID) [PMID 15717329]; TUBA1B (BioGRID) [PMID 26561776]; TUBA1C (BioGRID) [PMID 21532586]; TUBA3C (BioGRID) [PMID 21532586]; TUBB (BioGRID) [PMID 18307411, 26561776]; TUBB2A (BioGRID) [PMID 21532586]; TUBB3 (BioGRID) [PMID 21532586]; TUBB4B (BioGRID) [PMID 18307411, 21532586, 26561776]; TUFM (BioGRID) [PMID 26561776, 31685992]; TWIST1 (BioGRID) [PMID 30631154]; TXN (BioGRID) [PMID 26561776]; TXNDC12 (IntAct) [PMID 34591642]; U2AF1 (BioGRID) [PMID 31685992, 32249768].
PTEN interacts with UBA1 (IntAct/BioGRID) [PMID 24656772, 32249768]; UBA52 (DIP) [PMID 18716620, 26280536]; UBAC2 (BioGRID) [PMID 35271311]; UBB (DIP) [PMID 18716620, 26280536]; UBC (IntAct/DIP/BioGRID) [PMID 18716620, 24656772, 24798731, 26280536]; UBE2D2 (IntAct) [PMID 24656772]; UBE2I (BioGRID/HPRD) [PMID 12620973, 22713753]; UBE2L3 (BioGRID/HPRD) [PMID 12620973]; UBE2S (BioGRID) [PMID 30631154, 34785642]; UBL7 (BioGRID) [PMID 30631154]; UBXN1 (BioGRID) [PMID 32249768]; UHRF2 (IntAct) [PMID 21952639]; UPF1 (BioGRID) [PMID 31685992]; USP10 (BioGRID) [PMID 24270891, 28852924, 30056112, 34416231]; USP11 (BioGRID) [PMID 31592114]; USP13 (IntAct/DIP/BioGRID) [PMID 24270891, 26280536, 26453058, 31200745, 33378983]; USP25 (BioGRID) [PMID 34805185]; USP39 (BioGRID) [PMID 24270891]; USP4 (BioGRID) [PMID 24270891]; USP7 (IntAct/DIP/BioGRID) [PMID 18716620, 24063548, 24270891, 26280536, 29117568, 31685992]; USP8 (BioGRID) [PMID 24270891]; USP9X (BioGRID) [PMID 31685992]; UTP14A (IntAct/BioGRID/HPRD) [PMID 16169070]; UTRN (BioGRID) [PMID 26561776]; WDR5 (BioGRID) [PMID 31685992].
PTEN interacts with WNT4 (BioGRID) [PMID 15717329]; WWP1 (BioGRID) [PMID 21532586, 25547115, 33470109]; WWP2 (BioGRID) [PMID 15717329, 21532586, 22427670, 24063548, 27295432, 27852060 and 7 more]; XIAP (BioGRID) [PMID 19473982, 22427670]; XPC (BioGRID) [PMID 30631154]; XRCC5 (BioGRID) [PMID 31685992]; XRCC6 (BioGRID) [PMID 31685992]; YAF2 (IntAct/BioGRID) [PMID 21653829]; YAP1 (BioGRID) [PMID 30631154]; YES1 (BioGRID) [PMID 26561776]; YTHDC2 (BioGRID) [PMID 31685992]; YTHDF2 (BioGRID) [PMID 31685992]; ZC3H15 (BioGRID) [PMID 30631154]; ZER1 (BioGRID) [PMID 30631154]; ZNF318 (BioGRID) [PMID 30631154]; ZNF326 (BioGRID) [PMID 31685992]; ZNF391 (BioGRID) [PMID 30631154]; ZNF787 (BioGRID) [PMID 15717329]; ZSCAN18 (BioGRID) [PMID 33961781].
PTEN is in a complex with EGFR (CORUM) [PMID 26531778]; NHERF1 (CORUM) [PMID 26531778].